abdominal dorsal multidendritic neuron ddaC
Drosophila melanogaster, FlyBase phenotype annotations (phenotypic class, or the anatomical structure affected)

Larval ddaC neuron with its soma in an abdominal segment. It is remodeled into the adult ddaC neuron during metamorphosis (Shimono et al., 2009).

Identifier: FBbt:00002402
Parent terms: is a larval dorsal multidendritic neuron ddaC; is a abdominal dorsal multidendritic neuron
Child terms with annotated genes: abdominal 1 dorsal multidendritic neuron ddaC (1)

Genes whose perturbation gives this phenotype (4):
- Imp (IGF-II mRNA-binding protein): Imp<8> (somatic clone, third instar larval stage) PMID:24290980
- lola (longitudinals lacking): lola<c46> (somatic clone, third instar larval stage) PMID:24290980
- path (pathetic): path<dg50> (germline clone) PMID:26063572; path<KG06640> PMID:26063572; path<dg50> PMID:26063572
- prel (preli-like): prel<1> (third instar larval stage) PMID:28209644

Further genes annotated to more specific terms (1):
Dcr-1
